# Cohen syndrome

Organism: Drosophila melanogaster
Source: Alliance of Genome Resources disease annotations
Evidence codes: IEA electronic annotation

A syndrome characterized by facial dysmorphism, microcephaly, truncal obesity, impaired intellectual development, progressive retinopathy, and intermittent congenital neutropenia that has material basis in homozygous or compound heterozygous mutation in the VPS13B gene on chromosome 8q22.2.

Associated genes (2):
- Vps13 (Vacuolar protein sorting 13): implicated via orthology, IEA based on VPS13 (Sce)
- Vps13B (Vacuolar protein sorting 13B): implicated via orthology, IEA based on VPS13B (Hsa), Vps13b (Mmu)

Identifier: DOID:0111590
Synonyms: CHS1; COH; COH1; hypotonia, obesity, and prominent incisors; Norio syndrome; obesity-hypotonia syndrome
Parent terms: is a autosomal recessive disease; is a intellectual disability; is a microcephaly; is a myopia; is a syndrome; is a Muscle Hypotonia; is a Developmental Disabilities; is a obesity
